Organism: Xenopus tropicalis
Source: Gene Ontology annotations
Aspect: molecular function
Evidence codes: IBA biological aspect of ancestor

Genes annotated directly: enables, IBA (7):
slc39a4, slc39a14, slc39a12, slc39a10, slc39a8, slc39a6, slc39a5

Further genes annotated to more specific terms (6):
slc4a10 slc4a4 slc4a5 slc4a7 slc4a8 slc4a9

GO term: monoatomic cation:bicarbonate symporter activity
Enables the transfer of a solute or solutes from one side of a membrane to the other according to the reaction: monoatomic cation(out) + HCO3-(out) = monoatomic cation(in) + HCO3-(in).
Identifier: GO:0140410
Synonyms: monoatomic cation:hydrogencarbonate symporter activity
Parent terms: is a bicarbonate transmembrane transporter activity; is a solute:monoatomic cation symporter activity
Child terms with annotated genes: sodium:bicarbonate symporter activity (6)
